# decreased leukocyte cell number

Organism: Mus musculus (genes given as human orthologs)
Source: Harmonizome dataset MPO Gene-Phenotype Associations
Set type: phenotype
Association: gene-phenotype associations from phenotyping studies of knockout mice
Measurement: association by various assays depending on phenotype

Genes (764):
ABCB1 ABCC10 ABCG5 ABL1 ACKR3 ACP2 ACSL3 ACVR2A ADA ADGRB1 ADGRE1 ADGRF5 AFF1 AGER AIM2 AIRE AKAP13 AKAP9 ALPL AMPD3 ANKRD11 AP1G1 APC APEX2 APOE
ARHGAP15 ARHGDIA ARHGDIB ARHGEF1 ARHGEF4 ARHGEF5 ARHGEF6 ARID3A ARID4A ARID5A ARID5B ARL4D ASL ASNS ASXL1 ATF2 ATG16L2 ATM ATP11C ATP6V0A1 B2M B3GNT5 B9D1 BACH2 BAD
BAG3 BATF BATF3 BCL10 BCL11A BCL11B BCL2 BCL2L1 BCL2L11 BCL3 BCL6 BCL6B BCLAF1 BHLHE40 BHLHE41 BIRC2 BIRC3 BLNK BMAL1 BMF BRAF BST1 BTK C3 C3AR1
C5AR1 CACNB4 CACYBP CADM1 CAMK4 CARD11 CARMIL2 CASP3 CBFA2T3 CBFB CBL CCBE1 CCDC171 CCL11 CCL13 CCL19 CCL25 CCL3L3 CCL5 CCND3 CCR1 CCR10 CCR2 CCR3 CCR4
CCR5 CCR6 CCR7 CCR9 CD101 CD19 CD1D CD22 CD247 CD27 CD274 CD28 CD320 CD34 CD3D CD3E CD3G CD4 CD40 CD40LG CD44 CD47 CD5 CD5L CD69
CD70 CD72 CD74 CD79A CD79B CD81 CD83 CD84 CD86 CD8A CD8B CDH17 CDK5RAP2 CDK6 CDKN1A CDS2 CEBPA CEBPB CEBPE CERK CHD2 CHD7 CHI3L1 CHRNA7 CHRNA9
CHRNB2 CHST1 CHST3 CIITA CLEC10A CLEC4E CLK1 CNN2 COL10A1 COMMD3-BMI1 CORO1A CPA3 CR2 CREBBP CRIP3 CRLF2 CSF1 CSF1R CSF2RB CSF3 CSF3R CTCF CTLA4 CTSD CTSV
CUX1 CX3CL1 CX3CR1 CXCL10 CXCL12 CXCL14 CXCL16 CXCL6 CXCR2 CXCR4 CYBC1 CYCS CYLD CYP1A1 CYP27B1 CYTIP DAPP1 DCBLD2 DCK DCLRE1C DEF6 DGKZ DIAPH1 DKC1 DKK3
DLK1 DLL1 DMTF1 DNASE1L2 DNMT3B DNTT DOCK2 DOCK8 DTX1 E2F1 E2F4 EBF1 EBI3 EDC4 EEF1A2 EGFR ELF4 ELK4 ELMOD1 ENTPD1 EOMES EP300 EPS15 ERG ESR1
ESRRA ETS1 EWSR1 F3 FADS1 FARP2 FARSA FAS FASLG FASTK FBXO7 FCER1A FCMR FES FGF23 FHIT FLI1 FLT3 FLT3LG FNIP1 FOS FOXN1 FOXP1 FOXP3 FUS
FYB1 FYN FZD9 G6PC3 GAB2 GABPA GADD45A GALC GALNT1 GALR2 GATA1 GATA3 GCLC GCNT2 GFI1 GIMAP1-GIMAP5 GIMAP6 GIT2 GJD4 GNAI2 GNMT GON4L GPC2 GPER1 GPR15
GPR183 GPR55 GPR68 GPR83 GPSM3 GRAP2 GRHL3 GSE1 GSTZ1 GSX1 H2AX HAX1 HBP1 HCLS1 HCST HDC HELLS HIRA HIVEP2 HIVEP3 HLA-A HLA-DMA HLA-DQA1 HLA-DQB1 HLA-G
HMGN5 HNRNPLL HPRT1 HR HRH1 HTR3A HTRA2 ICOS ID1 ID2 ID3 IDO1 IER3 IFITM1 IFNAR1 IFNAR2 IFNB1 IFNE IFNGR1 IFT20 IGHD IGHG1 IGHM IGKC IGLC1
IGLL1 IKBKG IKZF1 IKZF3 IL13 IL15 IL15RA IL17A IL17C IL17F IL17RA IL17RB IL1R1 IL2 IL21 IL21R IL22 IL23A IL25 IL2RB IL2RG IL33 IL33R IL36R IL4
IL4R IL5 IL5RA IL6 IL6ST IL7 IL7R ING1 INPP5D IRF1 IRF2 IRF4 IRF8 ITFG2 ITGA4 ITGA6 ITGAD ITGAE ITGAL ITGAM ITGB3 ITGB7 ITK ITPKB JAG2
JAK1 JAK3 JCHAIN KAT6A KAZN KDELR1 KDM4C KDM8 KERA KIAA1549L KIFAP3 KISS1R KIT KITLG KL KLF13 KLHDC2 KLHL6 KLRK1 KMT2A KMT2E KMT5B KPTN LAIR1 LAMA2
LAT LBR LCK LCP2 LEP LEPR LGALS3 LGALS9B LIF LIG4 LMO2 LRFN2 LRMDA LRP5 LTA LTB LTB4R LTBR LUM LYL1 LYN LYST MADCAM1 MAEA MALT1
MAML1 MAP3K14 MAPK3 MARCHF1 MAVS MC4R MCF2L MCL1 MCM4 MDK MDM2 MEFV MERTK MFAP2 MFAP5 MGAT2 MGAT4B MIF MINDY1 MIR150 MIR155 MIR210 MITF MMP12 MMP19
MMP2 MPL MPZL2 MRAS MRC1 MRPL54 MS4A1 MSH2 MSI2 MSX2 MTHFD1 MTOR MTSS1 MYB MYBL1 MYC MYD88 MYL12A MYO1G MYO9B MYSM1 MYT1L NAMPT NBN NCAPH2
NCKAP1L NCR1 NDST2 NDST3 NEDD4 NEDD9 NF1 NFATC1 NFATC2IP NFE2L2 NFIL3 NFKB1 NFKB2 NFKBIA NFKBIB NFKBID NHEJ1 NIPAL3 NKX2-3 NLK NLRC5 NLRP12 NLRP3 NOS2 NOTCH1
NOTCH2 NOTCH3 NPC2 NPY1R NPY2R NQO1 NR1D2 NR3C1 NRAS NUP98 OTUB2 P2RX5 PARL PARP14 PARVB PATZ1 PAX1 PAX5 PBX1 PCGF2 PCLAF PCSK1 PDCD1 PDCD1LG2 PEDS1
PFDN1 PGM3 PHYKPL PIK3AP1 PIK3CD PIK3CG PIK3R1 PITPNM1 PITX3 PKNOX1 PLA2G10 PLA2G6 PLCD1 PLCG2 PLCL2 PLEKHG1 PLSCR1 PML PNP POLM POU1F1 POU2AF1 POU2F2 PPM1D PPP3CB
PRDM1 PRF1 PRKCB PRKCD PRKCH PRKCQ PRKCZ PRKDC PRSS50 PSMB10 PSMB11 PSMB9 PSME3 PTCRA PTH PTHLH PTN PTPN2 PTPN22 PTPN6 PTPRC PTRH2 PYCARD RAB27A RAC2
RAD50 RAG1 RAG2 RARRES2 RASA3 RASGRP1 RASGRP3 RASSF2 RASSF5 RBBP7 RELA RELB RFX5 RGS1 RGS10 RGS13 RGS5 RHBDF2 RHOH RIC1 RIGI RIOX2 RIPK1 RNASE10 RNF168
RNF8 RORC RPL22 RPL27A RRAS RRAS2 RUNX1 RUNX2 RUVBL2 S1PR1 S1PR5 SAMD9L SAP130 SASH3 SATB1 SCMH1 SELE SELL SELP SEMA4D SEMA5B SEPTIN8 SERPINB1 SERPINB2 SERPINI2
SETD1A SETMAR SFN SFRP1 SGMS1 SGO1 SGPL1 SH2B3 SH2D1A SH2D3C SH3BP2 SHARPIN SHCBP1 SIAE SIGLEC1 SIN3B SIRPA SIRT1 SIRT2 SIRT6 SIT1 SLC19A1 SLC37A4 SLC39A3 SLC4A4
SLX4 SMARCAL1 SNAI2 SOCS1 SORBS1 SOX13 SOX4 SP3 SPARC SPI1 SPNS2 SPP1 SPPL2A SQSTM1 SRGN SRSF4 SSBP2 ST14 ST3GAL4 ST6GAL1 ST8SIA1 STAT2 STAT3 STAT5A STAT5B
STAT6 STK17B STK4 STX11 SUCO SYK SYTL1 TACC3 TAL1 TAP1 TAP2 TAPBP TBK1 TBX21 TCF12 TCF3 TCF7 TCIRG1 TDP2 TESPA1 TET1 TET2 TGFB1 THBS1 THEMIS
THRA TICAM1 TLR5 TLR7 TLR8 TMC6 TMEM127 TMEM64 TNF TNFRSF11A TNFRSF13C TNFRSF17 TNFSF11 TNFSF13B TNFSF15 TOX TP53 TP53BP1 TPP2 TRAF2 TRAF3 TRAF3IP3 TRAF6 TRBV14 TRDMT1
TREM1 TRIB1 TRIB2 TSHR TUSC2 TWSG1 TXNIP UNC93B1 USP18 VAV1 VAV2 VCF1 VDR VEGFA VPREB1 WAS WDR37 WHRN WIPF1 WNT1 WNT4 WTAP WWOX XBP1 XCL1
XRCC5 XRCC6 ZAP70 ZBTB1 ZBTB16 ZBTB7A ZBTB7B ZC3HC1 ZDHHC13 ZEB1 ZFP36 ZFP36L2 ZNF175 ZNF335

Link: http://www.informatics.jax.org/searches/Phat.cgi?id=MP:0000221
